carbon-carbon lyase activity
Homo sapiens, Gene Ontology annotations

Catalysis of the cleavage of C-C bonds by other means than by hydrolysis or oxidation, or conversely adding a group to a double bond.

Identifier: GO:0016830
Parent terms: is a lyase activity
Child terms with annotated genes: carboxy-lyase activity (35); aldehyde-lyase activity (9); oxo-acid-lyase activity (7); GTP 3',8'-cyclase activity (1)
Aspect: molecular function
Evidence codes: IDA direct assay; IEA electronic annotation; IMP mutant phenotype

Genes annotated directly (1):
- HACL1 (2-hydroxyacyl-CoA lyase 1): enables, IDA PMID:10468558; IDA PMID:15644336; IMP PMID:28289220; IEA

Genes annotated directly: enables, IEA (9):
CSAD DDC GAD1 GAD2 GADL1 HDC PDXDC1 PDXDC2P SGPL1

Further genes annotated to more specific terms (44):
- TYW1B (tRNA-yW synthesizing protein 1 homolog B)
- COQ4 (coenzyme Q4)
- FAHD1 (FAH domain containing oxaloacetate decarboxylase 1)
- BCKDHA (branched chain keto acid dehydrogenase E1 subunit alpha)
- MLYCD (malonyl-CoA decarboxylase)
- ME2 (malic enzyme 2)
- SHMT2 (serine hydroxymethyltransferase 2)
- ALDOB (aldolase, fructose-bisphosphate B)
- ECHDC1 (ethylmalonyl-CoA decarboxylase 1)
- PAICS (phosphoribosylaminoimidazole carboxylase and phosphoribosylaminoimidazolesuccinocarboxamide synthase)
- TYW1 (tRNA-yW synthesizing protein 1 homolog)
- AZIN1 (antizyme inhibitor 1)
- PPCDC (phosphopantothenoylcysteine decarboxylase)
- DERA (deoxyribose-phosphate aldolase)
- ALDOA (aldolase, fructose-bisphosphate A)
- HOGA1 (4-hydroxy-2-oxoglutarate aldolase 1)
- GOT1 (glutamic-oxaloacetic transaminase 1)
- ME3 (malic enzyme 3)
- GGCX (gamma-glutamyl carboxylase)
- UMPS (uridine monophosphate synthetase)
- DCPH1 (damage control phosphatase 1)
- SHMT1 (serine hydroxymethyltransferase 1)
- UXS1 (UDP-glucuronate decarboxylase 1)
- UROD (uroporphyrinogen decarboxylase)
- HMGCL (3-hydroxy-3-methylglutaryl-CoA lyase)
- MOCS1 (molybdenum cofactor synthesis 1)
- ME1 (malic enzyme 1)
- ACMSD (aminocarboxymuconate semialdehyde decarboxylase)
- ACOD1 (aconitate decarboxylase 1)
- PCK1 (phosphoenolpyruvate carboxykinase 1)
- NPL (N-acetylneuraminate pyruvate lyase)
- CLYBL (citramalyl-CoA lyase)
- ALDOC (aldolase, fructose-bisphosphate C)
- PISD (phosphatidylserine decarboxylase)
- MVD (mevalonate diphosphate decarboxylase)
- PCK2 (phosphoenolpyruvate carboxykinase 2, mitochondrial)
- ODC1 (ornithine decarboxylase 1)
- DDT (D-dopachrome tautomerase)
- BKGD (beta-keto-L-gulonate decarboxylase)
- HMGCLL1 (3-hydroxy-3-methylglutaryl-CoA lyase like 1)
- AMD1 (adenosylmethionine decarboxylase 1)
- URAD (ureidoimidazoline (2-oxo-4-hydroxy-4-carboxy-5-) decarboxylase)
- OGDH (oxoglutarate dehydrogenase)
- AZIN2 (antizyme inhibitor 2)
